GO term: RNA strand-exchange activity
Species: Schizosaccharomyces pombe
Database: Gene Ontology annotations
Description: Facilitates the displacement of one strand of an RNA-RNA duplex and its replacement with a different strand of higher complementarity.
Identifier: GO:0034057
Parent terms: is a double-stranded RNA binding; is a single-stranded RNA binding
Aspect: molecular function
Evidence codes: IBA biological aspect of ancestor

Genes annotated directly (1):
- sce3 (translation initiation factor): enables, IBA
